Organism: Homo sapiens
Source: Human Phenotype Ontology gene annotations

Genes with this phenotype in their diseases (1):
- ASNS (asparagine synthetase (glutamine-hydrolyzing)): congenital microcephaly - severe encephalopathy - progressive cerebral atrophy syndrome (OMIM:615574, 1/1)

Phenotype: Hypoasparaginemia
The concentration of asparagine in the blood circulation is below the lower limit of normal.
Identifier: HP:0500157
Synonyms: Decreased asparagine concentration; Decreased asparagine level; Decreased asparagine level in blood; Decreased blood asparagine concentration; Low blood asparagine levels; Reduced asparagine concentration
Parent terms: is a Abnormal circulating asparagine concentration
